Organism: Candida albicans SC5314
Source: Gene Ontology annotations
Aspect: biological process
Further genes annotated only to more specific terms: 623
Evidence codes: IEP expression pattern; IGI genetic interaction; IMP mutant phenotype; NAS non-traceable author statement

Genes annotated directly (21):
- CCW14 (Ccw14p): acts upstream of or within, NAS PMID:15269278
- DDR48 (DNA damage-responsive protein 48): acts upstream of or within, NAS PMID:15273122
- ESA1 (NuA4 histone acetyltransferase complex catalytic subunit): acts upstream of or within, IMP PMID:23355007
- FMP28: acts upstream of or within, IMP PMID:40586563
- HAC1 (transcription factor): acts upstream of or within, IMP PMID:18602013
- HOG1 (mitogen-activated protein kinase): acts upstream of or within, IMP PMID:16151209; IMP PMID:16079350; IMP PMID:15229284
- HSP12 (Hsp12p): acts upstream of or within, NAS PMID:15273122
- PKC1 (protein kinase C): acts upstream of or within, IMP PMID:16079350
- RCN1 (Rcn1p): acts upstream of or within, IMP PMID:19755168
- SKO1 (Sko1p): acts upstream of or within, IGI with CGD:CAL0002931 PMID:20388546
- SMT3 (SUMO family protein): acts upstream of or within, IMP PMID:21209325
- TPK1 (cAMP-dependent protein kinase catalytic subunit TPK1): acts upstream of or within, IMP PMID:11886556
- TPK2 (cAMP-dependent protein kinase catalytic subunit): acts upstream of or within, IMP PMID:11886556
- TPS1 (alpha,alpha-trehalose-phosphate synthase (UDP-forming) TPS1): acts upstream of or within, IMP PMID:21570449; IMP PMID:10577485
- TSA1 (thioredoxin peroxidase): acts upstream of or within, IGI with CGD:CAF0007120 PMID:16102003
- TSA1B (Tsa1bp): acts upstream of or within, IGI with CGD:CAL0005458 PMID:16102003
- UBI4 (ubiquitin): acts upstream of or within, IEP PMID:11054822; IMP PMID:21269335
- UEC1 (Uec1p): acts upstream of or within, IMP PMID:19700637
- VPS51 (Vps51p): acts upstream of or within, IMP PMID:19700637
- YAF9 (Yaf9p): acts upstream of or within, IMP PMID:38376217
- YCK2 (serine/threonine protein kinase): acts upstream of or within, IMP PMID:19700637

GO term: cellular response to stress
Any process that results in a change in state or activity of a cell (in terms of movement, secretion, enzyme production, gene expression, etc.) as a result of a stimulus indicating the organism is under stress. The stress is usually, but not necessarily, exogenous (e.g. temperature, humidity, ionizing radiation).
Identifier: GO:0033554
Parent terms: is a response to stress; is a cellular response to stimulus
Child terms with annotated genes: DNA damage response (206); cellular response to starvation (252); regulation of mRNA stability involved in response to stress (4); stress-activated protein kinase signaling cascade (6); cellular response to heat (49); response to endoplasmic reticulum stress (31); cellular response to topologically incorrect protein (20); regulation of translation in response to stress (4); cellular response to chemical stress (129); cellular response to cold (5); cellular detoxification of nitrogen compound (2); cellular response to hypoxia (1); cellular response to sterol depletion (9); cellular stress response to acid chemical (1); integrated stress response signaling (2)
